# PD047820

Organism: Homo sapiens
Source: Probes & Drugs

Targets (30):
- HTR3A (5-hydroxytryptamine receptor 3A): biochemical pActivity 6.96
- CYP1A2 (cytochrome P450 family 1 subfamily A member 2): biochemical pActivity 5.0
- LMNA (lamin A/C): biochemical pActivity 8.25
- HTR5A (5-hydroxytryptamine receptor 5A): biochemical pActivity 7.4
- HPGD (15-hydroxyprostaglandin dehydrogenase): biochemical pActivity 4.55
- CYP2D6 (cytochrome P450 family 2 subfamily D member 6 (gene/pseudogene)): biochemical pActivity 4.8
- HTR3B (5-hydroxytryptamine receptor 3B): cellular pActivity 6.76
- HTR6 (5-hydroxytryptamine receptor 6): agonist; biochemical pActivity 6.98
- SIGMAR1 (sigma receptor chaperone 1): biochemical pActivity 5.57
- HTR3C (5-hydroxytryptamine receptor 3C): cellular pActivity 6.76
- KDM4E (lysine demethylase 4E): biochemical pActivity 4.6
- NFKB1 (nuclear factor kappa B subunit 1): biochemical pActivity 4.95
- NCF1 (neutrophil cytosolic factor 1): cellular pActivity 3.13
- MTOR (mechanistic target of rapamycin kinase): cellular pActivity 4.78
- HTR7 (5-hydroxytryptamine receptor 7): agonist; biochemical pActivity 7.1; cellular pActivity 7.08
- HTR3D (5-hydroxytryptamine receptor 3D): cellular pActivity 6.76
- PMP22 (peripheral myelin protein 22): biochemical pActivity 4.37
- HTR2C (5-hydroxytryptamine receptor 2C): biochemical pActivity 7.75
- CHRM1 (cholinergic receptor muscarinic 1): biochemical pActivity 4.82
- HTR1E (5-hydroxytryptamine receptor 1E): antagonist; biochemical pActivity 6.85
- ALDH1A1 (aldehyde dehydrogenase 1 family member A1): biochemical pActivity 4.45
- HTR2A (5-hydroxytryptamine receptor 2A): biochemical pActivity 7.75
- HSD17B10 (hydroxysteroid 17-beta dehydrogenase 10): biochemical pActivity 4.55
- HTR3E (5-hydroxytryptamine receptor 3E): cellular pActivity 6.76
- TSHR (thyroid stimulating hormone receptor): biochemical pActivity 7.8
- HTR1D (5-hydroxytryptamine receptor 1D): biochemical pActivity 8.3
- HTR1F (5-hydroxytryptamine receptor 1F): antagonist; biochemical pActivity 7.3
- HTR2B (5-hydroxytryptamine receptor 2B): antagonist; biochemical pActivity 8.7
- HTR1B (5-hydroxytryptamine receptor 1B): agonist; biochemical pActivity 7.8; cellular pActivity 8.0
- HTR1A (5-hydroxytryptamine receptor 1A): agonist; biochemical pActivity 8.0; cellular pActivity 8.04
